Organism: Caenorhabditis elegans
Source: WormEnrichr library GO Cellular Component AutoRIF Predicted zscore
Set type: genes predicted for the term from their co-expression with genes already linked to it

Genes (200):
F19C6.3, ilcr-1, C03H5.6, trp-2, F54G2.1, pdfr-1, DH11.5, egl-10, Y47A7.2, dgk-1, nep-21, cpna-5, cpx-2, nlp-8, unc-31, jnk-1, lad-2, unc-36, unc-14, trp-1, pll-1, clh-2, rga-6, glb-25, cah-6,
jip-1, nca-2, atln-2, rgs-6, gpa-7, K09F5.6, cal-4, rbf-1, cest-19, unc-43, syg-1, clip-1, tyra-3, glb-24, npr-7, shl-1, tag-180, npr-2, hlh-30, nlg-1, zfh-2, unc-103, T28D6.5, sta-1, pde-3,
rig-3, tom-1, nlr-1, abts-3, egl-21, lin-14, kvs-3, F21D12.3, K05F1.6, eat-4, ida-1, unc-44, tbc-16, plx-2, glc-3, unc-18, nrx-1, nssp-70, ncx-4, dop-5, unc-2, F54E4.3, syd-1, ZK265.7, sipa-1,
mpz-1, ptp-3, pde-4, gbb-2, rab-3, tpa-1, slo-1, Y54G2A.26, C29H12.6, sol-1, jac-1, M03C11.1, sad-1, pghm-1, acy-1, ZK287.1, hif-1, lgc-46, B0198.3, cab-1, unc-80, cmk-1, jph-1, dmsr-8, pitp-1,
dgk-3, T28D6.4, K09E9.4, nep-26, H10E21.5, ptp-1, Y64G10A.7, arcp-1, unc-10, olrn-1, sem-4, nrsn-1, dop-1, gar-2, cha-1, unc-1, bug-1, Y73F8A.5, inx-1, twk-2, camt-1, unc-79, frm-3, ptl-1, tax-6,
xbx-5, nhr-157, mfsd-6, aex-3, hda-4, rimb-1, H11E01.3, madd-4, sma-9, aexr-3, VM106R.1, unc-9, unc-13, snt-4, ckr-2, nhr-1, zag-1, ZC581.9, lgc-39, F20D6.8, gpcp-1, ccb-1, rpy-1, lgc-56, marc-5,
lge-1, unc-77, egl-8, lev-10, egl-19, pde-1, F32B5.7, T12A7.2, dyn-1, tmc-1, cdka-1, unc-73, F10E7.9, dmsr-1, qui-1, mgl-3, prhg-1, unc-64, unc-41, amt-3, madd-2, unc-7, frm-8, exp-2, kcnl-1,
mec-1, rhgf-1, ubc-17, seb-3, max-1, aat-5, trk-1, unc-70, dgk-5, sul-2, unc-104, tba-5, F28E10.1, tbc-8, H01G02.3, nep-11, plc-1, egl-2, fmil-1, daf-5, gbb-1, cfi-1, kin-1, W05H12.1, nssp-60

Set: main axon (GO:0044304)
